Relations of Homo sapiens MID2 in curated interaction databases, through Pathway Commons

MID2 interacts with ADAMTSL4 (IntAct/BioGRID) [PMID 25416956, 32296183]; AEN (IntAct/BioGRID) [PMID 25416956]; ALDH3B1 (IntAct/BioGRID) [PMID 32296183]; ANKS1A (BioGRID) [PMID 32296183]; AP1M1 (IntAct/BioGRID) [PMID 32296183]; AQP1 (IntAct/BioGRID) [PMID 25416956]; ARHGEF5 (IntAct/BioGRID) [PMID 32296183]; ASPM (BioGRID) [PMID 26748699]; ATOSA (IntAct/BioGRID) [PMID 25416956]; ATOSB (IntAct/BioGRID) [PMID 32296183]; ATRIP (IntAct/BioGRID) [PMID 25416956]; ATXN1 (HPRD) [PMID 16713569]; AXIN1 (IntAct/BioGRID) [PMID 26871637]; BAHD1 (IntAct/BioGRID) [PMID 32296183]; BCL6B (IntAct/BioGRID) [PMID 25416956, 32296183]; BLK (IntAct/BioGRID) [PMID 32296183]; BLZF1 (IntAct/BioGRID) [PMID 32296183]; BRCA1 (BioGRID) [PMID 25184681]; BRMS1L (IntAct/BioGRID) [PMID 25416956]; BYSL (IntAct/BioGRID) [PMID 25416956, 32296183]; C1orf35 (IntAct/BioGRID) [PMID 32296183]; CALCOCO2 (IntAct/BioGRID) [PMID 25416956]; CARD9 (IntAct/BioGRID) [PMID 32296183]; CARHSP1 (IntAct/BioGRID) [PMID 32296183]; CBX8 (IntAct/BioGRID) [PMID 25416956, 32296183].
MID2 interacts with CCDC102B (IntAct) [PMID 30886144]; CCDC120 (IntAct/BioGRID) [PMID 25416956, 29892012, 32296183]; CCDC185 (IntAct/BioGRID) [PMID 32296183]; CCDC187 (BioGRID) [PMID 32296183]; CCDC33 (BioGRID) [PMID 32296183]; CCDC42 (IntAct/BioGRID) [PMID 25416956, 31515488, 32296183]; CCHCR1 (IntAct/BioGRID) [PMID 25416956, 29892012, 32296183]; CDK18 (IntAct/BioGRID) [PMID 32296183]; CDKN2AIP (IntAct/BioGRID) [PMID 26496610]; CEP128 (BioGRID) [PMID 26748699]; CEP57L1 (IntAct/BioGRID) [PMID 21516116, 25416956]; CFP (IntAct/BioGRID) [PMID 32296183]; CHD2 (IntAct/BioGRID) [PMID 25416956]; CIC (HPRD) [PMID 16713569]; CNNM3 (IntAct/BioGRID) [PMID 32296183]; COX5B (IntAct/BioGRID) [PMID 21516116, 32296183]; CPSF4 (IntAct/BioGRID) [PMID 32296183]; CRACR2A (IntAct/BioGRID) [PMID 32296183]; CREBRF (IntAct/BioGRID) [PMID 32296183]; CTSZ (IntAct/BioGRID) [PMID 25416956, 32296183]; CUL3 (BioGRID) [PMID 35563538]; CWF19L2 (IntAct) [PMID 30886144]; DCX (IntAct/BioGRID) [PMID 21516116, 25416956, 32296183]; DGCR6 (BioGRID) [PMID 24722188]; DGCR6L (IntAct/BioGRID) [PMID 25416956, 32296183].
MID2 interacts with DMRT3 (IntAct/BioGRID) [PMID 25416956, 32296183]; DYDC1 (IntAct/BioGRID/HPRD) [PMID 16189514, 32296183]; EFHC2 (IntAct/BioGRID) [PMID 32296183]; EGFL7 (IntAct/BioGRID) [PMID 32296183]; EHHADH (IntAct) [PMID 30886144]; EIF1AD (IntAct/BioGRID) [PMID 32296183]; ELOA (IntAct/BioGRID) [PMID 25416956]; ENKD1 (IntAct/BioGRID) [PMID 30886144, 32296183]; EPN2 (IntAct/BioGRID) [PMID 32296183]; EPN3 (IntAct/BioGRID) [PMID 26186194, 28514442, 33961781]; ETNK2 (IntAct/BioGRID) [PMID 32296183]; FAM107A (IntAct/BioGRID) [PMID 25416956]; FAM161A (IntAct/BioGRID) [PMID 25416956, 32296183]; FAM161B (IntAct/BioGRID) [PMID 32296183]; FAM50B (IntAct/BioGRID) [PMID 32296183]; FAM90A1 (IntAct/BioGRID) [PMID 25416956, 32296183]; FARS2 (IntAct/BioGRID) [PMID 25416956, 32296183]; FASTKD5 (IntAct/BioGRID) [PMID 32296183]; FBF1 (IntAct/BioGRID) [PMID 25416956]; FBXL18 (IntAct/BioGRID) [PMID 25416956]; FBXW5 (IntAct/BioGRID) [PMID 32296183]; FOXD4L3 (IntAct/BioGRID) [PMID 32296183]; FRMD6 (IntAct/BioGRID) [PMID 25416956]; FSD2 (IntAct/BioGRID) [PMID 32296183]; GAS2L2 (IntAct/BioGRID) [PMID 32296183].
MID2 interacts with GAS8 (IntAct/BioGRID) [PMID 32296183]; GCC1 (IntAct/BioGRID) [PMID 32296183]; GEM (IntAct/BioGRID) [PMID 30886144, 32296183]; GFI1B (IntAct/BioGRID/HPRD) [PMID 16713569]; GMCL1 (IntAct/BioGRID) [PMID 25416956, 32296183]; GMNN (IntAct/BioGRID) [PMID 28514442, 33961781]; GOLGA2 (IntAct/BioGRID) [PMID 25416956]; GOLGA7 (IntAct/BioGRID) [PMID 32296183]; GORASP2 (IntAct/BioGRID) [PMID 25416956, 29892012, 32296183]; GPANK1 (IntAct/BioGRID) [PMID 32296183]; GPKOW (IntAct/BioGRID) [PMID 32296183]; GSC2 (IntAct/BioGRID) [PMID 32296183]; GSTT1 (BioGRID) [PMID 33961781]; HAPLN2 (IntAct/BioGRID) [PMID 32296183]; HCK (IntAct/BioGRID) [PMID 32296183]; HDAC4 (IntAct/BioGRID) [PMID 32296183]; HDX (IntAct/BioGRID) [PMID 32296183]; HIF1A (IntAct/BioGRID) [PMID 26496610]; HNRNPL (BioGRID) [PMID 28611215]; HNRNPLL (BioGRID) [PMID 26871637]; HOXB2 (IntAct/BioGRID) [PMID 32296183]; HOXB5 (IntAct/BioGRID) [PMID 32296183]; HOXB9 (IntAct/BioGRID) [PMID 25416956, 32296183]; HTT (HPRD) [PMID 9700202]; IGBP1 (BioGRID/HPRD) [PMID 11685209, 11806752, 16434393, 33961781].
MID2 interacts with IGFN1 (IntAct/BioGRID) [PMID 32296183]; IHO1 (IntAct/BioGRID) [PMID 32296183]; IKZF3 (IntAct/BioGRID) [PMID 32296183]; IL16 (IntAct/BioGRID) [PMID 32296183]; INO80B (IntAct/BioGRID) [PMID 32296183]; IQCN (IntAct/BioGRID) [PMID 21516116, 25416956]; ISCU (IntAct/BioGRID) [PMID 25416956]; ITGB4 (IntAct/BioGRID) [PMID 32296183]; JOSD1 (IntAct/BioGRID) [PMID 25416956]; KANK2 (IntAct/BioGRID) [PMID 32296183]; KIF1A (IntAct/BioGRID) [PMID 24722188]; KIF9 (IntAct/BioGRID) [PMID 32296183]; KIFC3 (IntAct/BioGRID) [PMID 25416956, 32296183]; KRT27 (IntAct/BioGRID) [PMID 32296183]; KRT31 (IntAct/BioGRID) [PMID 32296183]; KRT40 (IntAct/BioGRID) [PMID 32296183]; KRT75 (IntAct/BioGRID) [PMID 32296183]; KRT76 (IntAct/BioGRID) [PMID 32296183]; KXD1 (BioGRID) [PMID 33961781]; LAGE3 (IntAct/BioGRID) [PMID 32296183]; LENG1 (IntAct/BioGRID) [PMID 25416956, 31515488, 32296183]; LGALS14 (IntAct/BioGRID) [PMID 25416956, 31515488, 32296183]; LGALS8 (IntAct/BioGRID) [PMID 25416956, 32296183]; LMNB2 (IntAct/BioGRID) [PMID 32296183]; LMNTD2 (IntAct/BioGRID) [PMID 32296183].
MID2 interacts with LMO3 (IntAct/BioGRID) [PMID 32296183]; LMO4 (IntAct/BioGRID) [PMID 32296183]; LNX1 (IntAct/BioGRID) [PMID 29121065, 30886144, 32296183]; LONRF1 (IntAct/BioGRID) [PMID 32296183]; LRRC45 (IntAct/BioGRID) [PMID 32296183]; LRRK2 (BioGRID) [PMID 35266954]; LZTS1 (IntAct/BioGRID) [PMID 32296183]; LZTS2 (IntAct/BioGRID) [PMID 32296183]; MAGEA6 (IntAct/BioGRID) [PMID 32296183]; MAGOHB (IntAct/BioGRID) [PMID 25416956]; MEOX1 (IntAct/BioGRID) [PMID 32296183]; MEOX2 (IntAct/BioGRID) [PMID 30886144, 32296183]; METTL17 (IntAct/BioGRID) [PMID 25416956, 26871637, 29892012, 32296183]; MFAP1 (IntAct/BioGRID) [PMID 25416956, 32296183]; MID1 (IntAct/BioGRID/HPRD) [PMID 11331580, 11806752, 16434393, 25416956, 25910212, 26748699 and 2 more]; MID1IP1 (IntAct/BioGRID) [PMID 25416956]; MOS (IntAct/BioGRID) [PMID 25416956]; MVP (BioGRID) [PMID 24722188]; NCOA4 (IntAct/BioGRID) [PMID 32296183]; NR1D2 (IntAct/BioGRID) [PMID 25416956, 31515488]; NSMF (IntAct/BioGRID) [PMID 32296183]; NTAQ1 (IntAct) [PMID 30886144]; NXF1 (IntAct/BioGRID) [PMID 25416956]; OTUB2 (IntAct/BioGRID) [PMID 25416956]; PICK1 (IntAct/BioGRID) [PMID 32296183].
MID2 interacts with PKN1 (IntAct/BioGRID) [PMID 32296183]; POLDIP3 (BioGRID) [PMID 32296183]; PPP1R18 (IntAct/BioGRID) [PMID 25416956, 32296183]; PPP4C (BioGRID) [PMID 33961781]; PRDM16 (BioGRID) [PMID 32296183]; PRPF3 (IntAct/BioGRID) [PMID 25910212]; PRPF31 (IntAct/BioGRID) [PMID 25416956, 25910212, 32296183]; PSMA1 (IntAct/BioGRID) [PMID 25416956, 32296183]; PSMB5 (BioGRID) [PMID 26748699]; PSMC2 (BioGRID) [PMID 26748699]; PSMD11 (BioGRID) [PMID 26748699]; PSMD2 (BioGRID) [PMID 26748699]; PSMD3 (BioGRID) [PMID 26748699]; PTCD2 (IntAct/BioGRID) [PMID 25416956, 32296183]; PTPDC1 (IntAct/BioGRID) [PMID 32296183]; QARS1 (IntAct/BioGRID) [PMID 32296183]; RABGEF1 (IntAct/BioGRID) [PMID 32296183]; RANBP3L (IntAct/BioGRID) [PMID 32296183]; RCOR3 (IntAct/BioGRID) [PMID 25416956, 32296183]; REL (IntAct/BioGRID) [PMID 32296183]; RLN1 (IntAct/BioGRID) [PMID 32296183]; RNF6 (BioGRID) [PMID 26871637]; RORB (IntAct/BioGRID) [PMID 32296183]; RPH3AL (IntAct/BioGRID) [PMID 25416956]; RPP25L (IntAct/BioGRID) [PMID 25416956].
MID2 interacts with RUNX1T1 (IntAct/BioGRID) [PMID 25416956, 32296183]; RXRB (IntAct/BioGRID) [PMID 26871637]; SCNM1 (IntAct/BioGRID) [PMID 25416956, 31515488]; SDCBP (IntAct/BioGRID) [PMID 25416956]; SEPTIN1 (IntAct/BioGRID) [PMID 32296183]; SERINC5 (BioGRID) [PMID 35474067]; SH2D4A (IntAct) [PMID 30886144]; SHFL (IntAct/BioGRID) [PMID 25416956]; SIGMAR1 (HPRD) [PMID 11331580]; SLC25A48 (IntAct/BioGRID) [PMID 25416956, 32296183]; SLC25A6 (IntAct/BioGRID) [PMID 25416956]; SNAI1 (IntAct/BioGRID) [PMID 25416956]; SNAP47 (IntAct/BioGRID) [PMID 25416956]; SPAG5 (BioGRID) [PMID 26748699]; SPATA24 (IntAct/BioGRID) [PMID 25416956]; SPG21 (IntAct/BioGRID) [PMID 25416956, 32296183]; SPRY2 (IntAct/BioGRID) [PMID 25416956]; STAU1 (BioGRID) [PMID 36232890]; STX11 (IntAct/BioGRID) [PMID 25416956]; SYNGAP1 (IntAct/BioGRID) [PMID 32296183]; SYT17 (IntAct/BioGRID) [PMID 25416956, 26186194, 28514442, 32296183, 33961781]; TASOR2 (IntAct/BioGRID) [PMID 32296183]; TBC1D22B (IntAct/BioGRID) [PMID 32296183]; TCAF1 (IntAct/BioGRID) [PMID 21516116, 32296183]; TCEA2 (IntAct/BioGRID) [PMID 25416956].
MID2 interacts with TCEANC (IntAct/BioGRID) [PMID 32296183]; TEKT1 (IntAct/BioGRID) [PMID 32296183]; TFPT (BioGRID) [PMID 33961781]; THAP7 (IntAct/BioGRID) [PMID 25416956, 32296183]; TMEM14B (IntAct/BioGRID) [PMID 21516116]; TOP3B (IntAct/BioGRID) [PMID 25416956, 31515488, 32296183]; TRIM27 (IntAct/BioGRID) [PMID 25416956]; TRIM29 (BioGRID) [PMID 11331580]; TRIM32 (BioGRID) [PMID 11331580]; TRIM41 (IntAct/BioGRID) [PMID 32296183]; TRIM42 (IntAct/BioGRID) [PMID 25416956]; TRIM54 (IntAct/BioGRID) [PMID 25416956, 32296183]; TRIM69 (IntAct/BioGRID) [PMID 32296183]; TRPV6 (BioGRID) [PMID 25416956]; TSGA10 (IntAct/BioGRID) [PMID 21516116, 25416956]; TTC23 (IntAct/BioGRID) [PMID 32296183]; TUBA1B (BioGRID) [PMID 26748699]; TUBB (BioGRID) [PMID 26748699]; TUBB4B (BioGRID) [PMID 26748699]; UBE2D1 (IntAct/BioGRID) [PMID 21143188, 25416956, 32296183]; UBE2D2 (IntAct/BioGRID) [PMID 21143188, 32296183]; UBE2D3 (IntAct/BioGRID) [PMID 21143188, 32296183]; UBE2D4 (IntAct/BioGRID) [PMID 19690564, 21143188, 21516116, 25416956, 31515488, 32296183]; UBE2E1 (BioGRID) [PMID 21143188]; UBE2E2 (IntAct/BioGRID) [PMID 21143188, 25416956, 32296183].
MID2 interacts with UBE2E3 (IntAct/BioGRID) [PMID 21143188, 32296183]; UBE2K (IntAct/BioGRID) [PMID 32296183]; UBE2N (IntAct/BioGRID) [PMID 19690564, 21143188]; UBE2U (IntAct/BioGRID) [PMID 19690564]; UBE3A (IntAct) [PMID 29426014]; UBTD1 (IntAct/BioGRID) [PMID 25416956]; UBXN1 (IntAct/BioGRID) [PMID 26186194, 28514442, 33961781]; UNC45A (IntAct/BioGRID) [PMID 25416956, 31515488]; USP2 (IntAct/BioGRID) [PMID 32296183]; USP25 (IntAct/BioGRID) [PMID 32296183]; USP54 (IntAct/BioGRID) [PMID 32296183]; UTP23 (IntAct/BioGRID) [PMID 25416956]; UTP25 (IntAct/BioGRID) [PMID 25416956, 29892012, 31515488]; VPS52 (IntAct) [PMID 30886144]; WT1-AS (IntAct/BioGRID) [PMID 25416956]; ZBTB16 (IntAct/BioGRID) [PMID 32296183]; ZBTB24 (IntAct/BioGRID) [PMID 25416956, 32296183]; ZBTB42 (IntAct/BioGRID) [PMID 32296183]; ZC2HC1C (IntAct/BioGRID) [PMID 25416956]; ZFYVE21 (IntAct/BioGRID) [PMID 25416956]; ZGPAT (IntAct/BioGRID) [PMID 25416956, 26871637, 32296183]; ZIM2 (IntAct/BioGRID) [PMID 32296183]; ZNF124 (IntAct/BioGRID) [PMID 32296183]; ZNF165 (IntAct/BioGRID) [PMID 25416956, 31515488, 32296183]; ZNF177 (IntAct/BioGRID) [PMID 32296183].
MID2 interacts with ZNF24 (IntAct/BioGRID) [PMID 21516116, 25416956, 31515488]; ZNF250 (IntAct/BioGRID) [PMID 25416956]; ZNF266 (IntAct/BioGRID) [PMID 32296183]; ZNF408 (IntAct/BioGRID) [PMID 32296183]; ZNF410 (IntAct/BioGRID) [PMID 32296183]; ZNF417 (IntAct/BioGRID) [PMID 25416956, 32296183]; ZNF438 (IntAct/BioGRID) [PMID 32296183]; ZNF440 (IntAct/BioGRID) [PMID 25416956, 32296183]; ZNF451 (BioGRID) [PMID 32296183]; ZNF497 (IntAct/BioGRID) [PMID 32296183]; ZNF552 (IntAct/BioGRID) [PMID 32296183]; ZNF564 (IntAct/BioGRID) [PMID 25416956, 32296183]; ZNF572 (IntAct) [PMID 30886144]; ZNF581 (IntAct) [PMID 30886144]; ZNF587 (IntAct/BioGRID) [PMID 25416956, 32296183]; ZNF648 (IntAct/BioGRID) [PMID 32296183]; ZNF669 (IntAct/BioGRID) [PMID 32296183]; ZNF688 (BioGRID) [PMID 26871637]; ZNF696 (IntAct/BioGRID) [PMID 32296183]; ZNF764 (IntAct/BioGRID) [PMID 32296183]; ZNF774 (IntAct/BioGRID) [PMID 21516116, 31515488, 32296183]; ZNF784 (IntAct/BioGRID) [PMID 32296183]; ZNF785 (IntAct/BioGRID) [PMID 25416956, 26871637, 31515488]; ZNF792 (IntAct/BioGRID) [PMID 25416956, 32296183]; ZRANB1 (IntAct/BioGRID) [PMID 32296183].
MID2 interacts with ZSCAN12 (IntAct/BioGRID) [PMID 25416956, 32296183].